increased thymocyte number
Mus musculus, Mouse Genome Informatics, Mammalian Phenotype annotations of single-gene genotypes

greater than expected number of immature T cells located in the thymus

Identifier: MP:0000714
Synonyms: increased thymocyte count
Parent terms: is a abnormal thymus morphology; is a increased T cell number
Child terms with annotated genes: increased DN1 thymic pro-T cell number (4); increased DN2 thymocyte number (1); increased DN3 thymocyte number (10); increased DN4 thymocyte number (1)

Genes whose perturbation gives this phenotype (20):
- Aktip (AKT interacting protein): Fts/Fts<+> PMID:8598454
- Bax (BCL2-associated X protein): Bax<tm1Sjk>/Bax<tm1Sjk> PMID:7569956
- Cd7 (CD7 antigen): Cd7<tm1Bfh>/Cd7<tm1Bfh> PMID:9637484
- Cdk6 (cyclin dependent kinase 6): Cdk6<tm3.1Phin>/Cdk6<tm3.1Phin> PMID:21508411
- Cdkn1b (cyclin dependent kinase inhibitor 1B): Cdkn1b<tm1Ako>/Cdkn1b<tm1Ako> PMID:8646780
- Coro1a (coronin, actin binding protein 1A): Coro1a<ptcd>/Coro1a<ptcd> PMID:18836449; Coro1a<ptcd>/Coro1a<tm1Achn> PMID:18836449
- Dusp5 (dual specificity phosphatase 5): Dusp5<tm1.1Achn>/Dusp5<tm1.1Achn> PMID:25398911
- E2f1 (E2F transcription factor 1): E2f1<tm1Meg>/E2f1<tm1Meg> PMID:8653790; E2f1<tm1Meg>/E2f1<tm1Meg> PMID:15470032
- Gadd45a (growth arrest and DNA-damage-inducible 45 alpha): Gadd45a<tm1Ajf>/Gadd45a<tm1Ajf> PMID:10508513
- Gnai2 (G protein subunit alpha i2): Gnai2<tm1Lbi>/Gnai2<tm1Lbi> PMID:7663509
- Klf13 (Kruppel-like transcription factor 13): Klf13<tm1Kren>/Klf13<tm1Kren> PMID:17442931
- Nfkbia (nuclear factor of kappa light polypeptide gene enhancer in B cells inhibitor, alpha): Nfkbia<tm1.1Pjc>/Nfkbia<tm1.1Pjc> PMID:20696914
- Pag1 (phosphoprotein associated with glycosphingolipid microdomains 1): Pag1<tm1Kplm>/Pag1<tm1Kplm> PMID:16166631
- Ruvbl2 (RuvB-like AAA ATPase 2): Ruvbl2<M1Btlr>/Ruvbl2<+> PMID:22761313
- Stk4 (serine/threonine kinase 4): Stk4<tm1.2Wtao>/Stk4<tm1.2Wtao> PMID:19692642
- Tbata (thymus, brain and testes associated): Tbata<tm1Faf>/Tbata<tm1Faf> PMID:20937703
- Tcra-J (T cell receptor alpha, joining region): Tcra-J<tm1Slek>/Tcra-J<tm1Slek> PMID:16186502
- Tnfrsf25 (tumor necrosis factor receptor superfamily, member 25): Tnfrsf25<tm1Mjo>/Tnfrsf25<tm1Mjo> PMID:11313471
- Tnfrsf8 (tumor necrosis factor receptor superfamily, member 8): Tnfrsf8<tm1Mak>/Tnfrsf8<tm1Mak> PMID:8598042
- Zeb1 (zinc finger E-box binding homeobox 1): Zeb1<m1Btlr>/Zeb1<m1Btlr> PMID:22761313

Further genes annotated to more specific terms (13):
Rnf168 Tet2 Ptprc Dnajc11 Nudcd3 Rag2 Vav1 Tsc22d3 Ptcra Cd3e Syk Pole3 Foxn1
